PMC2864407__F1
Homo sapiens, Harmonizome dataset PFOCR Pathway Figure Associations 2024

Description of the sex hormone metabolic pathway: genes involved in synthesis, bioactivation, metabolism, and inactivation of estrogen and other hormones (Pathway Figure Optical Character Recognition, )

Study: PMC2864407
Link: https://pfocr.wikipathways.org/figures/PMC2864407__F1.html
Set type: pathway
Association: protein-pathway associations extracted from figures in published literature
Measurement: association by literature curation

Genes (7):
AR COMT CYP11A1 CYP19A1 ESR2 PGR SHBG
